# cytoplasmic stress granule (GO:0010494)

Organism: Caenorhabditis elegans
Source: WormEnrichr library GO Cellular Component AutoRIF Predicted zscore
Set type: genes predicted for the term from their co-expression with genes already linked to it

Genes (200):
aakg-5, afd-1, aho-3, anat-1, apx-1, arf-6, arl-8, arx-3, arx-6, atf-7, C09G9.1, C09H10.5, C14C11.7, C16C10.1, C33A11.2, C49C3.6, cash-1, ccz-1, cdc-42, ced-6, cit-1.1, cks-1, cmd-1, csk-1, csnk-1,
daf-1, daf-18, dhs-13, dnc-6, drap-1, ech-2, egrh-3, ehs-1, ekl-4, epc-1, epn-1, exc-4, F19F10.11, F32D1.7, F35C11.5, F36D4.5, F47D12.9, F48A11.4, F48C1.5, F53F10.8, F54D10.5, F58B3.6, F59E12.9, fath-1, fkb-2,
fnta-1, frh-1, gld-2, gls-1, grk-1, gsp-1, hmg-20, hrpa-1, hsf-1, idha-1, ing-3, intk-1, ippk-1, jamp-1, jmjd-2, K10C3.4, kin-19, laat-1, laf-1, lap-2, let-526, let-60, let-607, let-70, lin-26,
lin-3, lin-45, lpd-2, lsy-22, ltah-1.1, M01B12.4, M01E5.3, M01E5.4, M02E1.1, mask-1, mbk-2, mig-22, mom-5, mpk-1, mvk-1, ncl-1, nfyb-1, nhl-2, nhr-274, nosr-1, npp-7, nra-3, nuaf-6, num-1, nyn-2,
ooc-3, pal-1, pas-6, pdzd-8, pfn-1, pho-5, pie-1, plin-1, plp-1, plst-1, pph-4.2, pph-6, ppk-2, pqn-41, praf-3, prom-1, prx-14, pyk-1, R04E5.8, R13A5.7, rec-8, rfip-2, rft-2, rho-1, rib-2,
ric-7, rnf-5, rnp-1, rog-1, rom-4, rpn-7, sam-10, sam-4, sao-1, saps-1, sec-24.2, set-14, sgt-1, slc-25A46, slrp-1, smg-2, snpn-1, snr-1, snx-6, spat-1, spat-2, spgt-1, spk-1, sqv-3, sup-17,
swsn-1, swsn-3, T10D4.6, T11G6.5, taf-2, tag-120, tag-266, tag-321, tbc-20, tex-2, tram-1, tres-1, ubc-13, ulp-4, unc-101, unc-132, unc-50, unc-61, W08E12.7, W09G3.6, wdr-20, wnk-1, xpo-2, Y105E8A.14, Y10G11A.1,
Y17G7B.18, Y37E11AM.2, Y48G1C.12, Y49G5B.1, Y4C6B.1, Y50D4C.5, Y50D4C.6, Y54E10BL.3, Y54F10AR.1, Y54G11A.9, Y55F3BR.6, Y57G11C.33, Y65B4BL.7, Y71F9AL.10, Y73B6BL.23, Y73E7A.6, Y75D11A.3, Y76B12C.6, Y82E9BR.19, Y87G2A.18, Y92H12BR.7, zer-1, zfp-1, zipt-11, ZK632.9
